Gene list: Puberty, Delayed
Species: Homo sapiens
Database: Harmonizome dataset HuGE Navigator Gene-Phenotype Associations
Set type: phenotype
Association: gene-phenotype associations by automated GWAS curation
Measurement: genetic association by text-mining

Genes (279):
ABCC8 ACE ACVR1 ACVR1B ACVR1C ACVR2A ACVR2B ACVRL1 ADAMTS13 ADAMTS9 ADIPOQ ADRB2 AFF2 AGT AIRE AKR1C2 AKR1C3 AKT1 ALDH1B1 AMH AMHR2 ANKK1 ANOS1 APOE AR
ARRB2 B3GNT5 BCAT1 BDNF BMP10 BMP15 BMP2 BMP3 BMP4 BMP5 BMP6 BMP7 BMP8B BMPR1A BMPR1B BMPR2 BUB3 CBR3 CCK CCL5 CCR3 CD40LG CDK12 CEP70 CGA
CGB5 CHFR CHRNA1 CHRNA10 CHRNA2 CHRNA3 CHRNA4 CHRNA5 CHRNA6 CHRNA7 CHRNA9 CHRNB1 CHRNB2 CHRNB3 CHRNB4 CHRND CHRNE CHRNG CITED4 CNR1 COMT CRHR1 CRHR2 CYP11A1 CYP17A1
CYP19A1 CYP1A1 CYP1A2 CYP1B1 CYP2A6 CYP2B6 CYP3A4 DBH DDC DIAPH2 DNAI7 DOK5 DOT1L DRD1 DRD2 DRD3 DRD5 EBF2 ECT2 EIF2B2 EIF2B4 EIF2B5 EME1 EML1 ESR1
ESR2 F2 F5 FGFR1 FGFR1OP2 FMN2 FMO1 FMO3 FMR1 FOXL2 FSHB FSHR FST FTO GABBR2 GABRB2 GALT GDF1 GDF10 GDF11 GDF2 GDF3 GDF6 GDF7 GDF9
GH1 GHR GHRH GHRHR GHRL GHSR GNB3 GNRH1 GNRHR GRK3 HBE1 HIVEP1 HSD17B1 HSD17B2 HSD17B3 HSD17B4 HSD3B1 HSD3B2 HTR1A HTR2A HTR2C HTR5A IGF1 IGF1R IGF2
IGF2R IGFALS IGFBP1 IGFBP2 IGFBP3 IGFBP4 IGFBP5 IGFBP6 IL1RN IL6 INHA INHBA INHBB INHBC INHBE INS INSR INSRR KISS1 KISS1R KRAS LDLR LEFTY1 LEFTY2 LEP
LEPR LEPROTL1 LHB LHCGR LIF LIN28B LIPE MAOA MAOB MAPK14 MC2R MC3R MC4R MCHR1 MFHAS1 MSTN NBN NEK2 NEK4 NFKB1 NFKB2 NKX2-1 NLRP5 NODAL NOG
NOS3 NPY NR0B2 NR3C1 OPRD1 OPRK1 OPRM1 PCM1 PCSK1 PCSK9 PDYN PENK PGR PLIN1 POF1B POLG POMC POU1F1 PPARG PPIF PRL PRLR PROK2 PROKR2 PTH1R
PTPN11 RETN ROCK1 SCARB1 SERPINE1 SHBG SIM1 SLC12A7 SLC2A12 SLC2A6 SLC6A3 SLC6A4 SMAD1 SMAD2 SMAD3 SMAD4 SMAD5 SMAD6 SMAD7 SPAST SRD5A1 SRD5A2 SREBF2 SST SSTR1
SSTR2 SSTR3 SSTR4 SSTR5 STAR SULT1A1 TAC3 TACC1 TACR3 TAX1BP1 TENT5A TGFB1 TGFB2 TGFB3 TGFBR1 TGFBR2 TGFBR3 TH TM7SF3 TNF TPH1 UCP1 UCP2 UCP3 UGT1A1
UGT2B4 UGT2B7 VDR ZNF71
